Organism: Caenorhabditis elegans
Source: WormEnrichr library Coexpression Predicted GO Biological Process 2018
Set type: genes predicted for the term from their co-expression with genes already linked to it

Genes (119):
- F13D11.3 (Protein-tyrosine-phosphatase)
- lgmn-1 (legumain)
- swt-6 (Sugar transporter SWEET)
- pbo-4 (Na(+)/H(+) exchanger protein 7)
- tli-1 (CUE domain-containing protein)
- dao-3 (C-1-tetrahydrofolate synthase, cytoplasmic)
- asm-3 (Putative sphingomyelin phosphodiesterase asm-3;Sphingomyelin phosphodiesterase)
- ctl-1 (Catalase-2)
- cex-2 (Calexcitin-2)
- fat-3 (Delta(6)-fatty-acid desaturase fat-3;Fatty acid desaturase domain-containing protein)
- kgb-2 (Stress-activated protein kinase JNK)
- sma-10 (Leucine-rich repeats and immunoglobulin-like domains protein sma-10)
- nas-5 (Zinc metalloproteinase nas-5)
- cyp-34A9 (CYtochrome P450 family)
- mecr-2 (Enoyl-)
- emre-1 (Essential MCU regulator, mitochondrial)
- sod-3 (Superoxide dismutase)
- tbc-19 (TBC1 domain family member 2B)
- zipt-2.1 (Zinc transporter ZIP3)
- srh-297 (Serpentine Receptor, class H)
- asp-5 (Peptidase A1 domain-containing protein)
- swt-1 (Sugar transporter SWEET1)
- acl-12 (Putative 1-acyl-sn-glycerol-3-phosphate acyltransferase acl-12)
- gob-1 (Trehalose-phosphatase)
- cex-1 (Calexcitin-1)
- math-38 (MATH domain-containing protein)
- asp-16 (Peptidase A1 domain-containing protein)
- Y4C6B.2 (Amino acid transporter transmembrane domain-containing protein)
- cnnm-2 (Metal transporter cnnm-2)
- cbs-1 (Cystathionine beta-synthase cbs-1)
- C17C3.3 (Acyl-coenzyme A thioesterase 8)
- twk-26 (Potassium channel domain-containing protein)
- R07E4.3 (Cytochrome b-c1 complex subunit 8)
- pqm-1 (Zinc finger transcription factor pqm-1)
- dnj-9 (J domain-containing protein)
- fat-6 (Delta(9)-fatty-acid desaturase fat-6)
- ttm-2 (Protein ttm-2)
- gstk-1 (Glutathione S-transferase kappa 1)
- sid-5 (Systemic RNA interference defective protein 5)
- gcp-2.1 (Glutamate carboxypeptidase 2 homolog)
- tmem-135 (Transmembrane protein 135 homolog)
- Y51B9A.9 (Protein kinase domain-containing protein)
- R07E3.4 (ADP/ATP translocase)
- F36F2.1 (Actin-binding Rho-activating protein)
- cyp-37B1 (Cytochrome P450)
- aagr-1 (P-type domain-containing protein)
- slc-36.2 (Amino acid transporter transmembrane domain-containing protein)
- spp-1 (Saposin B-type domain-containing protein)
- nhr-69 (Nuclear hormone receptor family member nhr-69)
- R07E3.1 (Papain family cysteine protease;Pept_C1 domain-containing protein)
- prx-13 (Peroxisomal membrane protein PEX13)
- C01A2.4 (Charged multivesicular body protein 2b)
- ctl-2 (Peroxisomal catalase 1)
- clec-52 (C-type lectin domain-containing protein)
- Y105C5A.24 (Protein kinase domain-containing protein)
- sma-4 (Dwarfin sma-4;MH2 domain-containing protein)
- timp-1 (NTR domain-containing protein)
- Y65B4BR.1 (Lipase_GDSL domain-containing protein)
- ndx-4 (Bis(5'-nucleosyl)-tetraphosphatase)
- C38C3.4 (non-specific serine/threonine protein kinase)
- F42F12.4 (Acireductone dioxygenase)
- R02F2.8 (Amino acid transporter transmembrane domain-containing protein)
- lys-7 (Lysozyme-like protein 7)
- C17C3.1 (Acyl-coenzyme A thioesterase 8)
- ftn-2 (Ferritin)
- dlc-3 (Dynein light chain)
- slc-25A10 (Mitochondrial dicarboxylate carrier)
- asm-2 (Sphingomyelin phosphodiesterase 2)
- abts-4 (Anion exchange protein)
- acox-1.6 (Acyl-coenzyme A oxidase)
- acl-7 (Phospholipid/glycerol acyltransferase domain-containing protein)
- phaf-1 (PHAF1 protein T01G9.2)
- kgb-1 (GLH-binding kinase 1)
- kmo-1 (Kynurenine 3-monooxygenase)
- Y51A2D.13 (PLD phosphodiesterase domain-containing protein)
- clec-71 (C-type lectin domain-containing protein)
- hen-1 (HEsitatioN behavior)
- fat-5 (Delta(9)-fatty-acid desaturase fat-5)
- clec-172 (C-type lectin domain-containing protein)
- mai-1 (ATPase inhibitor mai-1, mitochondrial)
- ubl-5 (Ubiquitin-like protein 5)
- cup-16 (uncharacterized protein)
- tag-243 (Costars domain-containing protein)
- dlc-2 (putative dynein light chain 2, cytoplasmic)
- F35C8.5 (Cholesterol 25-hydroxylase-like protein)
- maa-1 (ACB domain-containing protein)
- plpp-1.2 (Phosphatidic acid phosphatase type 2/haloperoxidase domain-containing protein;Phospholipid phosphatase homolog 1.2 homolog)
- cdr-2 (CaDmium Responsive)
- rhi-1 (putative rho GDP-dissociation inhibitor)
- cyp-33C7 (CYtochrome P450 family)
- C18B2.4 (GRAM domain-containing protein)
- cri-2 (Putative metalloproteinase inhibitor tag-225)
- ptps-1 (Putative 6-pyruvoyl tetrahydrobiopterin synthase)
- sulp-8 (STAS domain-containing protein)
- cal-2 (EF-hand domain-containing protein)
- cyp-34A2 (CYtochrome P450 family)
- nuc-1 (Deoxyribonuclease-2)
- cal-1 (Calmodulin-like protein;EF-hand domain-containing protein)
- nlp-40 (Peptide P4)
- cyp-33E1 (CYtochrome P450 family)
- R11F4.1 (putative glycerol kinase)
- sod-4 (Extracellular superoxide dismutase;Superoxide dismutase)
- R09F10.1 (Papain family cysteine protease)
- F43C11.7 (RING-type domain-containing protein)
- F21G4.1 (Solute carrier organic anion transporter family member)
- F54F7.10 (Elongin-C)
- amph-1 (Amphiphysin)
- F26D11.1 (Gluconokinase)
- Y73B6BL.37 (Lipase_GDSL domain-containing protein)
- C50F4.8 (CPG4 domain-containing protein)
- sma-3 (Dwarfin sma-3)
- cyp-34A5 (CYtochrome P450 family)
- Y32F6A.5 (Retinoid-inducible serine carboxypeptidase)
- ZK550.6 (putative phytanoyl-CoA dioxygenase)
- gba-1 (Putative glucosylceramidase 1)
- srdf-2.2 (3-oxo-5alpha-steroid 4-dehydrogenase (NADP(+)))
- vamp-8 (V-SNARE coiled-coil homology domain-containing protein)
- F26A3.4 (Protein-tyrosine-phosphatase)
- cyp-35B1 (CYtochrome P450 family)

Gene list: iron ion homeostasis (GO:0055072)
